Cul3-RING ubiquitin ligase complex
Xenopus tropicalis, Gene Ontology annotations

A ubiquitin ligase complex in which a cullin from the Cul3 subfamily and a RING domain protein form the catalytic core; substrate specificity is conferred by a BTB-domain-containing protein.

Identifier: GO:0031463
Synonyms: BC3B complex; BCR3 complex; CDL3 complex; CRL3 complex; cullin-RING ligase 3
Parent terms: is a cullin-RING ubiquitin ligase complex
Aspect: cellular component
Evidence codes: IBA biological aspect of ancestor; IEA electronic annotation; ISS sequence or structural similarity

Genes annotated directly (7):
- klhl22 (kelch like family member 22): part of, IEA; ISS
- arih1 (ariadne RBR E3 ubiquitin protein ligase 1): part of, ISS
- tnfaip1 (TNF alpha induced protein 1): part of, ISS; IBA
- spop (speckle type POZ protein): part of, ISS
- cul3 (cullin 3): part of, ISS; IBA
- klhl25 (kelch like family member 25): part of, ISS; IEA; IBA
- klhl40 (kelch like family member 40): part of, ISS; IBA

Genes annotated directly: part of, IEA; IBA (4):
- enc1 (ectodermal-neural cortex 1 (with BTB domain))
- klhl13 (kelch like family member 13)
- klhl15 (kelch like family member 15)
- klhl7 (kelch like family member 7)

Genes annotated directly: part of, IBA (37):
enc1.2 gan ipp kbtbd12 kbtbd2 kbtbd3 kbtbd7 kbtbd8 kctd10 kctd17 kctd2 kctd5 keap1 klhl10 klhl11 klhl18 klhl2 klhl21 klhl23 klhl24 klhl26 klhl28 klhl29 klhl30 klhl32
klhl35 klhl36 klhl38 klhl4 klhl41 klhl5 klhl6 klhl8 LOC100489862 LOC100496285 loxl2 lztr1
